Organism: Mus musculus
Source: PANTHER Pathway, Enrichment Map gene sets
Note: members projected from human orthologs

Genes (17):
Gng3, Adcy2, Gng7, Adcy7, Gng4, Gng12, Gnb3, Gngt2, Gnb5, Adrb3, Gnb4, Gnal, Gng2, Gng10, Gnb2, Gng8, Gnb1

Pathway: Beta3 adrenergic receptor signaling pathway
Identifier: P04379
